# dilated cardiomyopathy 1E

Organism: Drosophila melanogaster
Source: Alliance of Genome Resources disease annotations
Evidence codes: IEA electronic annotation

A dilated cardiomyopathy that has material basis in mutation in the SCN5A gene on chromosome 3p22.2.

Associated genes (1):
- para (paralytic): implicated via orthology, IEA based on SCN5A (Hsa)

Identifier: DOID:0110433
Synonyms: cardiomyopathy, dilated, with conduction disorder and arrhythmia; CDCD2; CMD1E; dilated cardiomyopathy with conduction defect 2
Parent terms: is a autosomal dominant disease; is a dilated cardiomyopathy
